Organism: Homo sapiens
Source: ChEA3 tissue library, breast
Content: genes co-expressed with the factor in samples of this tissue

Co-expressed genes (300):
FASTK, MIB2, PPP1R12C, PTOV1, TMEM259, FAAP100, SPPL2B, ZNF865, RFNG, INPP5E, POLRMT, MIIP, MCRIP1, SIX5, GRAMD1A, TP53I13, ZNF205, ABHD17A, TNK2, LMF2, NEURL4, SYMPK, FHIP2B, TNFRSF14, CTBP1,
RNPEPL1, TAFAZZIN, RHOT2, DGKQ, FKBP8, ARHGEF1, BTBD2, ZNF358, TECPR1, TRABD, ATP13A1, TCIRG1, CLASRP, PPOX, ZBTB48, SF3A2, YJU2B, SAP25, EML3, TYK2, LIME1, PNKP, MAP1S, FZR1, ZMIZ2,
HGS, LZTS2, CLCN7, MED25, CAPN10, ENKD1, HEXD, PIP5K1C, ZNF444, XAB2, IDUA, RP11-274B21.3, INAFM1, TEPSIN, AKAP17A, USP20, SSBP4, PIDD1, ABCA7, SLC38A10, PLA2G4B, C1orf159, LRCH4, MAPK8IP3, ZNF862,
DMPK, TUBGCP6, ZFTRAF1, HDAC10, AGER, REPIN1, MICAL1, ZNF692, TRMT2A, PCED1A, GSDMD, SNAPC4, PIGQ, ZC3H3, CAPN15, CHKB, TMEM86B, SNRNP70, GLI4, DCAF15, RP11-514P8.6, AGAP3, IRF3, SHARPIN, KAT2A,
WASHC1, ACAP3, ZNF316, CAMTA2, MMP23B, D2HGDH, HDAC7, ARFGAP1, APBB3, RABEP2, TLE5, MAP2K7, DUS1L, PARP10, EHMT2, PPP1R16A, OGFR, HSF1, SCAF1, TAF1C, TBC1D17, TMEM175, MAP1LC3A, STK25, NISCH,
LMF1, FBXW5, CEP131, LZTR1, GIGYF1, ADCK5, DPP7, DNAJC4, CSNK1G2, ADAMTS10, SIGIRR, FAM156B, WASH7P, WDR24, RING1, GPSM1, TELO2, VILL, TSC2, ZNF213, WASH3P, NOXA1, DHX34, ARHGAP4, SGSM2,
SEMA6C, SCRIB, LTBP3, MAP3K11, MIER2, CFAP410, SLC2A4RG, STK11, MAU2, AGAP6, UBALD1, PKD1P6, WASH2P, SHC2, TBKBP1, ALDH16A1, PLEKHM2, KRABD3, MYO15B, NCOR2, ATG4B, VPS9D1, BICRA, SBNO2, E4F1,
MAN2C1, FBRSL1, FLYWCH1, ZDHHC1, TTLL3, ZSCAN18, PHRF1, FAHD2CP, NME3, WASH6P, INTS11, MYO9B, CCDC106, ARHGEF10L, DVL1, ZBTB17, WDR6, ABTB1, FIZ1, AKAP8L, ENGASE, WDR81, PRKRIP1, FBXO46, PTPN23,
MYL5, SGSM3, ZNF524, IRF7, INTS1, MED16, KIFC2, MXD4, CHKB-CPT1B, GRK2, TSPOAP1, GPS1, PLEKHH3, RUSF1, MZF1, ANKRD11, PKD1, SCRN2, FAM193B, RTEL1-TNFRSF6B, DGKZ, SHFL, CRACR2B, CPT1B, TNFRSF25,
RAB40C, STAT6, SCAP, PLCB2, CPTP, PRR12, ANAPC2, MAP3K6, AP1G2, PACS2, ZNF784, ZNF282, RAB11B, KMT2B, CPSF1, DENND4B, CRELD1, CABIN1, PALD1, MBD3, B4GALNT4, RP11-1212A22.1, TRMT1, ZNF653, ARHGAP33,
CROCC, PILRB, CIC, SH2B2, ARHGEF25, ATP13A2, HSF4, TCEA2, STAB1, RHBDF2, WBP1, MGRN1, SIRT6, PHF1, ATN1, CNKSR1, NPIPB5, CYBC1, GAA, SORBS3, METTL25B, PPP6R2, SCAMP4, TRAPPC14, DGAT1,
CHTF18, CCDC9, AC093838.4, ARSA, RNF31, KRT18P5, PNPLA7, YPEL3, LRP3, SLC27A1, MTMR9LP, TAB1, EGFL7, MEGF6, THBS3, PLD3, BRF1, NOC4L, TNRC18, PFKL, STRN4, TYMP, KPTN, RASSF7, MMP25

Transcription factor: ZNF775 (zinc finger protein 775)
